Organism: Homo sapiens
Source: Enrichr library lncHUB lncRNA Co-Expression
Set type: genes whose expression correlates most with the named gene across public RNA-seq samples
Resource: https://amp.pharm.mssm.edu/lnchub/

Genes (100):
AADAC, ABCB11, ABHD1, ACOT13, ADH1B, ADH6, AGMO, AKR1C8, ALDH1L1, AOX1, APOC4, AQP9, BPHL, C4BPB, CCL16, CES1, CFHR2, CFHR5, CPB2, CPN2, CYP2C9, CYP2E1, CYP3A4, CYP3A43, CYP8B1,
EPHX1, F5, FAM8A1, FMO4, FMO5, FUOM, GAGE1, GAGE10, GAGE12B, GAGE12C, GAGE12D, GAGE12E, GAGE12F, GAGE12G, GAGE12H, GAGE12J, GAGE13, GAGE2A, GAGE2E, GALR3, GLUL, GTSF1, H2BW1, HAO1, HJV,
HORMAD2, HSD11B1, KCNU1, LBX2, MAGEB1, MAGEB10, MAGEC2, MAT1A, MTHFD1, MTTP, NAA11, OR8A1, OSGIN1, PAGE1, PAGE2, PAGE2B, PAGE3, PAGE4, PAGE5, PLG, PPP1R3G, PPP4R3C, PREB, PROC, RASL10B,
REC114, RGSL1, RHBG, SERPINC1, SERPIND1, SLC16A11, SLC17A2, SLC25A13, SLC27A5, SLC2A2, SLC30A10, SLCO1B3, SLCO1B3-SLCO1B7, SSX2, SSX2B, TERB2, TEX13C, TIMM8A, TMCO6, TPTE, TTPA, UGT1A1, UGT1A3, UGT1A4, ZNF648

Gene set: LINC01448
